ZNF107 (Homo sapiens): relations recorded in curated interaction databases

ZNF107 interacts with ABT1 (BioGRID) [PMID 33961781]; ANKRD36B (BioGRID) [PMID 33961781]; ANOS1 (BioGRID) [PMID 33961781]; APP (IntAct/BioGRID) [PMID 28514442, 33961781]; ARHGAP24 (BioGRID) [PMID 36168627]; CBX6 (BioGRID) [PMID 33961781]; CDX1 (IntAct/BioGRID) [PMID 28514442, 33961781]; CIT (BioGRID) [PMID 31586073]; CUL9 (BioGRID) [PMID 33961781]; GLI4 (BioGRID) [PMID 33961781]; HIPK3 (IntAct/BioGRID/HPRD) [PMID 15231748]; HNRNPL (BioGRID) [PMID 28611215]; HOOK2 (IntAct/BioGRID) [PMID 32296183]; ILF3 (BioGRID) [PMID 33961781]; KIF14 (BioGRID) [PMID 31586073]; KLF16 (IntAct/BioGRID) [PMID 35140242]; KRTAP10-8 (IntAct/BioGRID) [PMID 32296183]; LTBP2 (BioGRID) [PMID 33961781]; NOP2 (BioGRID) [PMID 33961781]; NOTCH2 (BioGRID) [PMID 33961781]; PURG (BioGRID) [PMID 33961781]; RPL13A (BioGRID) [PMID 33961781]; RPL23A (BioGRID) [PMID 33961781]; RPL36 (BioGRID) [PMID 33961781]; RPL4 (BioGRID) [PMID 33961781].
ZNF107 interacts with SMAD7 (IntAct/BioGRID/HPRD) [PMID 15231748]; U2AF2 (IntAct/BioGRID) [PMID 32296183]; ZNF324B (IntAct/BioGRID) [PMID 28514442, 33961781]; ZNF467 (BioGRID) [PMID 33961781].